Organism: Homo sapiens
Source: Harmonizome dataset GO Biological Process Annotations 2023
Set type: biological process
Association: gene-biological process associations from curated gene annotations
Measurement: association by literature curation

Genes (27):
- PDGFRB (platelet derived growth factor receptor beta)
- INS (insulin)
- NPM2 (nucleophosmin/nucleoplasmin 2)
- CD28 (CD28 molecule)
- NUP62 (nucleoporin 62)
- INSR (insulin receptor)
- EGF (epidermal growth factor)
- PHIP (PHIP subunit of CUL4-Ring ligase complex)
- RGCC (regulator of cell cycle)
- NUSAP1 (nucleolar and spindle associated protein 1)
- EPGN (epithelial mitogen)
- BTC (betacellulin)
- TGFA (transforming growth factor alpha)
- OOEP (oocyte expressed protein)
- DRD3 (dopamine receptor D3)
- LRP5 (LDL receptor related protein 5)
- DMRT1 (doublesex and mab-3 related transcription factor 1)
- IGF1 (insulin like growth factor 1)
- AURKA (aurora kinase A)
- IL1A (interleukin 1 alpha)
- EDN3 (endothelin 3)
- SIRT2 (sirtuin 2)
- IL1B (interleukin 1 beta)
- PDGFB (platelet derived growth factor subunit B)
- EREG (epiregulin)
- EDN1 (endothelin 1)
- IGF2 (insulin like growth factor 2)

Gene set: positive regulation of nuclear division
Any process that activates or increases the frequency, rate or extent of nuclear division, the partitioning of the nucleus and its genetic information. (Gene Ontology, GO_0051785)
Link: http://amigo.geneontology.org/amigo/term/GO_0051785
